Organism: Caenorhabditis elegans
Source: WormEnrichr library GO Biological Process 2018
Set type: genes annotated to a Gene Ontology biological process

Genes (22):
bar-1, bus-1, bus-18, cogc-1, dgn-1, dss-1, eff-1, erm-1, gpc-1, lin-17, lin-18, sqv-1, sqv-2, sqv-3, sqv-4, sqv-5, sqv-6, sqv-7, sqv-8, swsn-1, tsp-15, xnp-1

Gene list: epithelium development (GO:0060429)
